microRNA set: negative regulation of hematopoietic progenitor cell differentiation (GO:1901533)
Species: Homo sapiens
Database: miEAA, GO Annotations indirect mature

microRNAs (148):
hsa-miR-103a-3p, hsa-miR-105-5p, hsa-miR-106a-5p, hsa-miR-106b-5p, hsa-miR-107, hsa-miR-1233-5p, hsa-miR-1234-3p, hsa-miR-1245a, hsa-miR-1273h-5p, hsa-miR-1281, hsa-miR-1286, hsa-miR-129-5p, hsa-miR-1293, hsa-miR-1307-3p, hsa-miR-1343-3p, hsa-miR-145-5p, hsa-miR-149-3p, hsa-miR-150-3p, hsa-miR-150-5p, hsa-miR-155-5p, hsa-miR-15a-5p, hsa-miR-16-5p, hsa-miR-17-5p, hsa-miR-186-3p, hsa-miR-192-5p,
hsa-miR-193b-3p, hsa-miR-195-5p, hsa-miR-198, hsa-miR-200a-3p, hsa-miR-200b-3p, hsa-miR-200c-3p, hsa-miR-20a-5p, hsa-miR-20b-5p, hsa-miR-215-5p, hsa-miR-23a-5p, hsa-miR-23b-5p, hsa-miR-25-5p, hsa-miR-302a-3p, hsa-miR-302b-3p, hsa-miR-302c-3p, hsa-miR-302d-3p, hsa-miR-302e, hsa-miR-30b-3p, hsa-miR-30c-1-3p, hsa-miR-30c-2-3p, hsa-miR-3122, hsa-miR-3130-3p, hsa-miR-3156-5p, hsa-miR-3165, hsa-miR-34a-5p,
hsa-miR-34b-5p, hsa-miR-34c-3p, hsa-miR-34c-5p, hsa-miR-3612, hsa-miR-363-5p, hsa-miR-3689a-3p, hsa-miR-3689b-3p, hsa-miR-3689c, hsa-miR-372-3p, hsa-miR-373-3p, hsa-miR-377-5p, hsa-miR-3913-5p, hsa-miR-423-3p, hsa-miR-424-5p, hsa-miR-4252, hsa-miR-4254, hsa-miR-4269, hsa-miR-4279, hsa-miR-4284, hsa-miR-429, hsa-miR-4308, hsa-miR-4433a-3p, hsa-miR-4433b-3p, hsa-miR-4443, hsa-miR-4483,
hsa-miR-4485-5p, hsa-miR-450a-1-3p, hsa-miR-4514, hsa-miR-455-3p, hsa-miR-4638-5p, hsa-miR-4663, hsa-miR-4692, hsa-miR-4722-5p, hsa-miR-4728-5p, hsa-miR-4742-5p, hsa-miR-4772-3p, hsa-miR-4775, hsa-miR-500a-3p, hsa-miR-503-5p, hsa-miR-512-3p, hsa-miR-5186, hsa-miR-519d-3p, hsa-miR-520a-3p, hsa-miR-520b-3p, hsa-miR-520c-3p, hsa-miR-520d-3p, hsa-miR-520e-3p, hsa-miR-520g-3p, hsa-miR-520h, hsa-miR-526b-3p,
hsa-miR-5571-5p, hsa-miR-590-3p, hsa-miR-6086, hsa-miR-640, hsa-miR-6499-3p, hsa-miR-650, hsa-miR-6511b-5p, hsa-miR-6513-3p, hsa-miR-6513-5p, hsa-miR-6516-5p, hsa-miR-658, hsa-miR-660-3p, hsa-miR-6715b-5p, hsa-miR-6741-3p, hsa-miR-6742-3p, hsa-miR-6745, hsa-miR-6748-5p, hsa-miR-6756-5p, hsa-miR-6766-5p, hsa-miR-6769a-5p, hsa-miR-6769b-5p, hsa-miR-6779-5p, hsa-miR-6780a-5p, hsa-miR-6783-3p, hsa-miR-6785-5p,
hsa-miR-6788-5p, hsa-miR-6790-3p, hsa-miR-6791-3p, hsa-miR-6799-5p, hsa-miR-6804-3p, hsa-miR-6807-5p, hsa-miR-6811-5p, hsa-miR-6821-3p, hsa-miR-6829-3p, hsa-miR-6852-5p, hsa-miR-6883-5p, hsa-miR-6890-3p, hsa-miR-7106-5p, hsa-miR-7107-5p, hsa-miR-7160-5p, hsa-miR-7161-3p, hsa-miR-8055, hsa-miR-8077, hsa-miR-8079, hsa-miR-873-5p, hsa-miR-887-5p, hsa-miR-93-5p, hsa-miR-939-3p
